# Human Inh L1-6 VIP SLC7A6OS

Organism: Homo sapiens
Source: Enrichr library Allen Brain Atlas 10x scRNA 2021
Set type: marker genes of a cell type
Resource: https://portal.brain-map.org/

Up-regulated or higher (70):
MTHFD2L, CNR1, FOXG1-AS1, NR2F1, PBX3, CHRFAM7A, LINC01470, FUBP1, KITLG, B3GALNT2, SIMC1, RPS25, PDXP, PLS3, STAT5B, SRBD1, KIF5B, NLGN2, PDLIM5, ACVR1, TMEM9, ARHGAP33, ANKRD50, DENND2A, RPL28,
ATP6AP2, LOC101928415, NAAA, PTBP1, MTMR6, SNX7, RIMS4, HIPK1, ABCA1, SSR3, LINC01551, EPS8, TMEM127, YBX1, ZNF528, NAA60, ZNF521, CACNA1D, CYP2R1, ATP6AP1, LOC101930332, TP53I11, ERO1A, NAA38, LAPTM4B,
SEMA4B, HS6ST2, SLC1A1, MGST2, MAP3K1, GPR176, CDIPT, INSIG1, PODXL2, LPCAT2, MDGA1, THTPA, DPF3, SYT17, LOC100506136, AMPD2, CAPZB, LRCH2, WDR41, RPS16

Down-regulated or lower (24):
- NXPH1 (neurexophilin 1)
- MBNL2 (muscleblind like splicing regulator 2)
- KHDRBS3 (KH RNA binding domain containing, signal transduction associated 3)
- EML5 (EMAP like 5)
- SPRED2 (sprouty related EVH1 domain containing 2)
- SPRED1 (sprouty related EVH1 domain containing 1)
- CACNA1A (calcium voltage-gated channel subunit alpha1 A)
- SHC3 (SHC adaptor protein 3)
- CSMD2 (CUB and Sushi multiple domains 2)
- SOX5 (SRY-box transcription factor 5)
- GRIK1 (glutamate ionotropic receptor kainate type subunit 1)
- DLG1 (discs large MAGUK scaffold protein 1)
- KCNMA1 (potassium calcium-activated channel subfamily M alpha 1)
- MYRIP (myosin VIIA and Rab interacting protein)
- PDE1A (phosphodiesterase 1A)
- PAK5 (p21 (RAC1) activated kinase 5)
- NLGN4X (neuroligin 4 X-linked)
- PLCL2 (phospholipase C like 2)
- GRIA4 (glutamate ionotropic receptor AMPA type subunit 4)
- PEX5L (peroxisomal biogenesis factor 5 like)
- MTUS2 (microtubule associated scaffold protein 2)
- PRKCB (protein kinase C beta)
- AMMECR1 (AMMECR nuclear protein 1)
- TOP6BL (TOP6B like initiator of meiotic double strand breaks)
